Organism: Macaca mulatta
Source: Gene Ontology annotations
Aspect: cellular component
Evidence codes: IBA biological aspect of ancestor; IEA electronic annotation

Genes annotated directly (4):
- DDX3X (DEAD-box helicase 3 X-linked): colocalizes with, IEA
- EIF3D: part of, IBA; IEA
- EIF3G: part of, IBA; IEA
- LOC705696: part of, IBA; IEA

Genes annotated directly: part of, IEA; IBA (5):
EIF3B, EIF3H, EIF3J, EIF3K, EIF3M

Genes annotated directly: part of, IEA (5):
EIF3A, EIF3E, EIF3F, EIF3I, EIF3L

GO term: eukaryotic translation initiation factor 3 complex
A complex of several polypeptides that plays at least two important roles in protein synthesis: First, eIF3 binds to the 40S ribosome and facilitates loading of the Met-tRNA/eIF2.GTP ternary complex to form the 43S preinitiation complex. Subsequently, eIF3 apparently assists eIF4 in recruiting mRNAs to the 43S complex. The eIF3 complex contains five conserved core subunits, and may contain several additional proteins; the non-core subunits are thought to mediate association of the complex with specific sets of mRNAs.
Identifier: GO:0005852
Synonyms: eIF-3; eIF3
Parent terms: is a protein-containing complex; part of cytoplasm
Child terms with annotated genes: eukaryotic translation initiation factor 3 complex, eIF3e (2); eukaryotic translation initiation factor 3 complex, eIF3m (8)
